Transcription factor: rhi (rhino)
Species: Drosophila melanogaster
Database: TFLink, small- and large-scale evidence

Targets (2076):
CG9599, Pgant1, Shab, Dhpr, brn, vtd-RA, jagn, DAAM, inv, SNRPG, CG9380, Rala, lace, Unc-76, Oatp30B, CG7227, CG3364, Ppcdc, GNBP-like, cass, Sirt2, CG9896, Aldh-III, zf30C, Hsc70-3,
Agpat3, Adhr, CG11873-RA, CG9356, did, svp, CG3038, Acer, igl, foxo, Eip63E, Karl, Mrp5, CG44774, velo, E(bx), Rack1, dbeta3GnT, mGluR, eIF4E1, CSN6, Dgkepsilon, e(y)3, CG16787, Or2a,
pyr, CG33203, CG4000, CG43759, O-fut2, CG5112, PolQ, boi, Esyt2, Sem1, Mtl, upd1, CG4230, CG12849, CG6126, CG6685, Gsc, a, stnA, dtn, CG4565, Tomosyn, CG34352-RA, Dscam1, CG32306-RD,
dre4, Ercc1, CG10527, Myo31DF, CG15356, Efr, CG15514, mtd, RpL10, MFS10, E(Pc), htk, CG34001-RA, b, CG9480, Ythdc1, Col4a1, BcDNA.GH05095, CG3719, sdt, Clamp, spd-2, Ak6, AnxB11, Rchy1,
CG4332, Kdm2, CG10602, Sbds, dnc, Rpp20, CG7453, CG8170, CG42496, Sep4-RG, jar, CG34347, tapas, CG12010-RB, Tsp74F, NaCP60E, CG12985, CG4995, CG13689, CG15877, Boh2, Tsp42Ed, CG13994, CG5966, CG42833-RA,
CG14990-RA, GstE12, Spc105R, CG31287, AOX4, CG8032, gw, CG16888, eIF4G1, CCHa1, RhoGAP68F, Adk2, Cals, CG42535-RA, CG11756, ana3, p130CAS-RA, shn, Mad, CG11409, TrxT, CG8736, cmb, CG32579, CG33181-RD,
pigs, fz, Cortactin, Cdep, CG10337, CG4476, RpL13A, Snx27, D19B, for, CG1440, Egfr, CG30440, rno, asrij, Orc1, bdg, CG9803, botv, CG6843, CG10747, CG10646, CG14605, Sec61gamma, CG14545,
CG33181, CG33217, Dhdds, AdipoR, RpL7, Cp7Fb, waw, CG6040, net, Fhos, Tim10, sgll, kibra, blot-RC, wkd, Rab9D-RA, Ibf1, norpA, AOX3, milt, CG17735-RB, CG12769-RB, CG7970, Vha13, RecQ5,
CCHa1-R, CG14696-RA, CSN8, nkd, Ugt36A1, Drat, mt:ND5, MFS17, CG18249-RA, mRpS16, Arms, Cap-D2, orion, Yeti, pho, Rcd-1, CG10600, CG33170-RA, bgm, Leash, Syt12, CG13022, COX4L, Sema1b, MESR3,
CG7011, Cyp6a20, CG14982, CG3907, CG17838-RE, Dg, Exn, CG3847, Pur-alpha, Jasper, Hakai, Trl, CG32194, cv-2, CG43965, numb, CG32813-RE, fal, CG8323, Trc8, CG13760-RB, CG11961, Np, mEFTu1, Daxx,
mgl, eag, CG16804, InR, SkpA, PIP4K, Or85f, mt:ND4L, PAN2, CG6409, CG33635-RA, Girdin, kz, Ppa, Dcps, heph, Ugt36E1, fs(1)K10, Drep-2-RC, CG33228-RA, CG17239, CG14658, mRpL33, mthl10, Ripalpha,
Phyhd1, CG1677, CG11095, bel, Bruce-RA, CG30428, eIF3c, Sucb-RA, CG31287-RA, glu, RhoGAP19D, dm1, drm, Tace, CG43135, Tailor, Cyp6a9, CG13896, CG43897, park, BORCS7, CG2765, scyl, hid, CG6766,
EloB, Pdk1, myo, Caf1-180, dmGlut, Larp4B, Ent1, Socs36E, lbe, CG14778-RA, IFT20, pyd-RJ, pk, TfIIS, Impbeta11, mamo, fuz, CG4360, CG9752, CG14656-RA, CG13949, Cp15, CG15517, Bhmt, CG42784,
retn, mub, Actbeta, CG14984, sll, HSPC300, CG4267, DNAlig3, AnxB10, Rpn9, CG32813, caps, dgo, Gnptab, CG31626-RB, Bx, Cp19, CG34206, Zyx, Zip89B, mthl3, CG5787, chb, CG13088-RA, srp,
CG33934, Srp14, hts, mRpS26, His3.3B, CG30492, solo, Cftr, sm, Fit1, Atac3, Rbfox1, CG31886, rudhira, CG12769, lola, CG14696, CG42788, CG1809, ps, CG11608, nxf2, CG1888, CG17159, Hmgcr,
CG9175, Ppt2, mamo-RC, alc, psh, cg-RF, robo-RB, Tsp39D, Cpr49Ah, CG11935, CG3408, CG10353-RD, CG8675, aqz, Rca1, ICA69, Rab26, Rgl, CG42324, CG32549-RA, CG2246, eIF3f1, Adar, Nup35, Gs1,
Tlk, Iswi, Adck5, CG42268, Sur-8, Fur1, scf, toy, sd, CG3679, crol, CG8547, l(3)82Fd-RM, PCNA2, Eaf, CG5646, Svil, sli, gs, simj, CG10660, Mid1, Ide, mIF2, Hsp70Ab,
CG9377, RpL19, Eogt, Tbc1d8-9, CG3040, crm, Inos, CG9986, tara, AsnS, Men, Irk3, Pex11, QIL1, Elp6, tty, CG5674, Gapdh2, bbg-RC, CG32541-RA, CG3777, cnc, sktl, Rbp6, mrt,
phtf, rdx, RhoBTB, CG14036, EndoA, Mesh1, Corp, CG16700, SmD3, CG2812, COX6B, rho-6-RB, CG13339-RA, CG6927, Tret1-1, Oatp74D, CG42694, Kdm5, Gnpat, CG10321, fs(1)Yb, M7BP, ClC-c, RpS3, CG3635,
Fam92, CG14777, CG4496, His1:CG33864, B52, Ubc6, Fis1, CG4318, CG31717, Xpac, l(3)76BDm, Mco4, CG6023, stwl, 14-3-3zeta, CG3342, Arf4, Nup93-1, vir-1, Ak3, Eo, COX7A, CG44838, Rh5, CG5381,
SPoCk, RpL14, rho-7, CG31928, CG7166, CG15715, Trf2, Hr78, CG1607, CG31220-RA, ihog, Nepl8, ifc, Dnaaf5, CG4570, CG14223, Ptpmeg, fwd, ssp3, CG10283-RB, klar, Tm1, CG6984, VhaAC45, tacc-RE,
CG43149, CG7509, CG17838-RF, CG13113, Mitf, CG13577, kune, Rpp25, CG14995, Prps, RpS13, CG9216, Dpm3, CG31668, HIP-R, Sp7, sicily, sowah, Cyt-c-p, nuf, CG4238, Nep5, akirin, lmgB, Golgin97,
hoe1, N, CG6094, nompC, dl, CG10283, CG42536, CG34033-RA, CG45218, HIP, Vps35, pippin, CG31998, eIF3e, Pkn, STUB1, ACC, Pld, CG42507, CG3726, Trpm, Cdc42, CG34457, swm, Pex3,
CG17338, Vps20-RA, mRpL34, CG33977-RA, lost, CG17266, BTBD9, CG32436, unc-5, Galphas, GCS1, CG8298, CG8728, CG13113-RA, unc-13, CG10151-RD, CG30403, otk, Reck, crok, CG30005-RA, CG8034, Sin3A, CG12986, CG15117-RC,
IP3K1, shn-RC, RpS14a, dhd, Nup44A, HisCl1, AP-1-2beta, Vti1a, lilli, CG1142, Not1, RpS16, c(3)G, CG4174, Mrp4, UK114, CG14931, tmod-RC, RpS5a, ema, CG11791, Spec2, Drp1, TfIIA-S, Mtap,
Der-1, CG4678, CG4269, Hacd2, spn-B, CG10804, mTTF, CG34045-RA, Vps20, grn, Pxd, Arc1, Su(z)2, Oatp30B-RC, larp, CG17754-RA, galla-2, PGAP1, lgs, Set2, gem, Nsf2, yl, CG33144, bcd,
CG11131, ptc, nuf-RB, RpL30, caly, Gbeta13F, Abl, Ufl1, fuss, shot, CG6583, CG14446-RA, yata, imd, CG14778, Rrp5, prominin-like, retm, dpr6, CG3740, kek4, CG11023-RA, Letm1, CG1113, COX7AL2,
CG6785, Tim17b, Su(H), mys, wech, CG4440, rush, alpha-Est10, CG10700, lqf, PlexA, ND-20, CG15025, Gen, CG14636, CycD, CG43069, ScsbetaG, boi-RD, CG43102, CG13698, dap, sr, UQCR-Q, Pomp,
beat-IIIc, CG33205-RC, Cirl, CG31793, Zmynd8, CG11617, Afg3l2, Ggt-1, CG34001, Nrt, sdk, Pms2, p, Naa30A, ana, Rpn5, CG15047, mod(mdg4), CG32512, CG14796-RA, CG15317, mst, bbg, CstF50, CG43736,
Polr2F, loco, Etfb, CG11674, l(3)80Fj, Glg1, alpha-Est1, Fmr1, CG17544, NP15.6, enok, Jabba, Agpat4, CG17734-RB, fs(1)M3, CG17600, Tsp3A, CG11398, mts, CG33232-RA, Rilpl, CAH7, CG32626-RD, Gyc76C, CG8086,
kay, Atpalpha, CG13004-RA, MED17, CG5087, Ptx1, CG7255, Tsp2A, Cadps, woc, CG12818, CG32679-RA, Optix, UQCR-11, dup, BOD1, CG4286, CG9114, CG17691-RG, Sirup, CG8163, Gem4b, CG11638, Piezo, CG8861,
CG17841, insc, cav, MnM, Sema1a, Gli, CG10026, CG11885, His2Av, nudC, alpha-Est5, CG5493, CG2993, Synj, CG7582, CG11076, beat-Ia, CG6788, Tpr2, CG33272, Dronc, fray, tkv-RC, Thd1-RA, CG42354,
wdp, CG34346-RD, Dp1, Hrs, CG34033, dco, alpha-Man-IIa, exex, RpL23A, CG6465, CG4293, Vav, ATPsynE, Shrm, CG6878, Pof, CG31522-RD, bsk, CG15117, hbs-RB, CG15528, Mpcp2, SRPK-RA, MAN1, twin,
wupA, LSm3, CG17721, puc, aos, Tgs1, lectin-28C, loaf, UQCR-14, dikar, CG34417, Nacalpha, CG17036, CG10317, Targ3, Reg-2, daw, CG17681-RA, Top1, Peritrophin-A, Uba1, mud, CG4572, CHES-1-like, nclb,
levy, MED26, HisRS, CG15460-RC, Ero1L, osi, mew, pasi1, CG34355, Nap1, Sgs3, mh, CG10512, Cdc5, p38b, Sod3, CG4198, CG31955, Oda, Mat1, CG8446, NSD, Twdlbeta, sv, CG43267,
slpr, Flad2, subdued, CG6324, Snp, Tbc1d15-17, CG14610, CG9008, CG9988, Arc2, CG10445, bs, l(1)G0469, sqh, cad, CG1648, CG5346, Btnd, CG9815, CG32147, Lrp4, ph-d, bon, tyn, Drgx,
Liprin-gamma, YME1L, vig, PGRP-LE, CG32547, dlp, QC, Sema2a, nrv1, CG12081, blot-RB, CG32536, achi, CG16833-RB, CG5004, wgn, Lsm11, mtSSB, Septin4, CG14929-RA, sprt, snk, Chsy, SCAP, CG42697,
CG3156, lsn, Naa40, CG17323-RA, Pfrx-RA, CG32717-RA, Ir60b, CG5853, CG9577, TTLL4A, CG4970, Incenp, CG6428, enok-RA, CG31075, Cpr, Khc, CG1738, wds, fs(2)ltoPP43, trmt10a, Dis3-RA, VhaAC39-1, Orc4, trus,
Nup205, Tsp42Ef, mri, CG5080, dmt, CG43367, ND-B15, Tis11, eIF3m, fru, wb-RB, jing, FeCH, RapGAP1, Dad, mfr, scro, CIAPIN1, GluRIB, ox, CrebB, casp-RB, CG30387-RG, Vha100-2, Ntmt,
asf1, CTCF, hiw, Dis3, vari, CG4991, CG14359-RA, Diap1, mRpL22, CG32235, Pym, vih, CG32813-RC, Vm34Ca, mRpL4, moi, Rh4, CG12003, CG17646-RA, PDZ-GEF, lin, Su(dx), CG34345, galectin-RA, CG12896,
CG5835, CG11378, Shmt, Polr2H, Srrm1, LRP1, stnB, sick, comm2, CG9030, CG9674, CG12780, Lac, GstT2, CG41623-RA, unc-13-RC, mtgo, toc-RF, Debcl, ATPsynB, SRPK-RC, CT19744, alpha-Catr, Boot, Top2,
Tapdelta, eIF2Bepsilon, Reps, Anp32a, RpL36A, Bruce, Srp54k, Cks85A, corn, CAH2, CG1998, CG8204, zfh2, Ntf-2, Bub3, Dlg5, Slu7, CG14235-RA, CG11071-RA, AGO1, lncRNA:CR32368, Lipt1, CG14971, Pax, Prp38,
mRpL13, Sesn, pnut, CG43248, SLO2, Cdc37, CG1764, Gip, nemy, shop, His3.3A, CG15279, CG7120, CG11050, zyd, ImpE2, Fit2, Arl2, Gpi1-RA, IKKepsilon, THADA, BNIP3, CG13097, Pyroxd1, PGAP3,
mthl14, CG8673, eIF4EHP, BORCS6, mus301, CG32679, Trp1, CG31522, smg, CG42446, wun2, l(2)gd1, CG14572, CG14995-RC, CG13088, Kul, CG5194, CG5321, Cp18, Miga, fs(1)h, GrlHz, CrebA, Not1-RE, Prx4,
CG42497, bbx, CG3036, Taf1, CG31211, Psf3, ytr, bam, CG7386, RNaseZ, CG32428-RA, CG42514, CG5611, Dolk, jigr1, mdcds_23070, Pp2A-29B, CG3626, BckdhB, CG15482, mon2, l(3)82Fd-RJ, ZnT63C, CHES-1-like-RA, CAP,
Hers, cv, CG34339-RB, Hph, Chchd2, wnd, CG9915, CG9331, Tim23, P5cr-2, CG14995-RD, spri, Act42A, CG42340, Regnase-1, NFAT, mab-21, CG3097, Phf7, CG8401, CG42536-RA, CG17834, FoxK, out, vg,
CG14073, CG33170, CG13372, png, Cks30A, CG3376, CG5273, ko, CG2159, Axn, sima, CG30403-RB, lds, Pax-RF, CG8173, Vml, CG32521-RA, chinmo, CG3662, jog-RB, CG32816, Wdr62, NHP2, nod, lute,
PEK, dmpd, CG11180-RA, CG10702-RC, CG5823, HDAC6-RB, rumi, mRpL38, CG45085, Traf4, CG18249, CG3198, tai, CG1628, Arfip, c12.2, Rim2, Adh, Polr2E, Ufd1, CG13077, rut, Alhambra, Rpn10, by,
Nuf2, ctrip, CG16903, Zif, KrT95D, Tsp, Pdp1, Ugt36F1, l(3)82Fd-RB, CG8620, Ptp99A, CG42537, Dbp80, stil, CG11523, CG14135, alphaTub84B, sl, Snx3, CG34112, Trp1-RB, CG6195, ND-13A, RpL22, CG8301,
mnb, CG2818, scny, CG15042, Alg11, Ulp1, Nulp1, Ac78C, RpS23, CG7707, CG32176, mRpL2-RA, gek, Zip102B, Mctp, Diap2, tw, Dyrk3, Men-b, Ip6k, CG43886, prage, mthl1, CG33228, Usp7,
ScsbetaA, Pu, Uch-L5, UbcE2H, lz, Ugt50B3, CG3902, raskol, tmod-RA, CG10011, CG33017, Vha55, CG5359, Atg8a, CG18011, nub, PRAS40, RpS28a, Dhfr, CG6847, CG5973, agt, mRpL2, Kebab, CG3788,
Sply, csw, hang, Asciz, Syp, Srp14-RB, CG15772, CG13917, Gef26-RC, CG8839, COX5A, Pglym78, CG14561, stc, qsm, CG10384, CG12237, rho, CG14613, IP3K1-RA, CG9626, RpS8, CG13760, Rtnl1, CG18428,
l(2)gl, Nelf-E, CG3860, CG17490, Apl, Doa, CG13004, Appl, CG17646, CG11601, PAN3, Gyg, CD98hc, CG30379, aPKC, NimC3, Con, l(1)G0196, pico, LysB, CG1896, CG8020, Hrb98DE, CG2310, flw,
RhoGEF3, Cp16, frc, alpha-catenin-related-RA, CG8243, bun, Amph, Cad74A, ap, rho-6, CalpA, Pfrx, tacc-RA, CG31668-RB, crb, CG46308, CG8788, Vti1b, Unc-115a, RecQ5-RB, yellow-h, Ttd14, CG32365, ND-B22, CG33635,
Zip71B, CG14646-RA, Sas10, Scr, CG11198-RA, Hrb87F, Tk, Aldh-III-RE, if, CG32280, CG5886, CG13339, CG42535, Inx2, ics, Asator, Mes2, CG10139, Vps33B, CG10565, CG1632, bdwf, RpS30, Vha68-2, l(1)G0320,
Etf-QO, CG18273, Alg3, Hr3, CG13151-RA, CG16718-RB, ZnT35C, CG4896, CG9917, CG32267, CG11882, ro, Drep2, ey, AIMP1, RpL15-RB, His1:CG33807, CG4598, Grp170, CG42832, Acbp1, Nost, CG9902, Pat1, CG42388-RF,
RpL41, CG18065-RA, Rlb1, mEFTs, EDTP, AMPdeam, CG7556, bab2, CG18428-RA, CG43658, Ras85D, CG6891, hfw, Nup58, Pkc98E, glo, CG10802, w, rgn, Spc105R-RA, Arl4, CG11608-RA, ATPsyngamma, Argp, CG14762,
CG7692, CG3358, CG13623, primo-1, CG5439, bmm, stum, WDR79, vari-RB, l(3)80Fg, CG7881, CG3698, CG10232, bc10, Caf1-180-RB, Pdi, wun, fd102C, jp, CG8708, tlk-RC, CG13484, prd1, CG14762-RA, Myc,
Setx, CG3735, CG3776, CG33177, aSMase, Sox14, corto, nxf4, E23, fs(2)ltoPP43-RA, GstE14, l(3)82Fd-RG, PGRP-SD, wls, Dyrk2, Sec22, CG34011, ovo, Dic1, Dph4, anne, Rtf1, CkIIalpha, RabGGTa, hay,
ND-75, Rad23, CG1812, inc, CG4294, Obsc, Tob, CG2841, plexA-RB, Sec61beta, SRPK-RB, CG16972, chn, CG14659, cg, Indy, CG7101, kn, emc, CG42389-RG, chas, rt, Pc, Coq10, Mcm6,
ago, Fkbp12, Vta1, Pde11, vfl-RB, CG33285, l(3)neo38, Ku80, CG14292, CG10903, ND-B14, dnt, CG5885, CG11963-RB, RpS21, CG5953, Mfe2, Taldo, Tep3, Myo61F, CG41128, Vha100-4, CG43246, CG11247, DIP-iota,
elav, tzn, CG15133, CG32158-RE, D19A, Rexo5, snRNP-U1-70K, fl(2)d, CG8360, su(f), CG34206-RA, CG46311, CG1943, CG8520, ben, pcx, CG8272, r-l, ND-B18, krimp, CG17625, Tfb1, Bicra, Galphao, CG11883,
nac, Npl4, tacc, CG7408, GXIVsPLA2, Aldh-III-RI, BBS8, NijB, skd, oc, neur, Sh, Mnr, Mgat2, CG5757, Cad87A, HmgZ, spen, RhoL, CG32813-RD, Pldn, brk, Chi, ZnT41F, yrt,
Xxylt, CG3104, CG7289, CG17343, Prp16, CG7231, ana1, Gga, Tsp47F, CG4023, CG5541, RpS14b, CG11638-RA, Akap200, mrj, HDAC6, Vsx2, Coop, CG10366, CG6424, CG18081, RpS28b, SRPK, disco, bi,
CG15460-RB, Ir11a, Nmdmc, CG32428, Acyp2, Pgi, CG46385, hd, COX8, Sox102F, zld, CG12236, TwdlBeta-RA, CG44249, CG2656, CG10209, Patr-1, CG42353, CG17754, chico, RpL5, Ac78C-RA, ich, ckn, Task7,
aus, cutlet, CG1418, RNASEK, CRAT, CG33691-RB, betaCOP, CG42531, CG46306, CG17778, ND-51, apt, CG1622, l(3)82Fd-RN, CG1233, Ugt36D1, AnxB9, Mvd, Tengl1, Rpi, CG3270, Psc, CG4259, slif, Cyp12b2,
CG3808, east-RB, AcCoAS, par-1, moody, CG11049-RE, Spt, CaMKII, Ak1, Cyp1, His4:CG31611, Ssb-c31a, Adk3, robo1, CG11964, Csp, PlexB, tai-RA, CycE, Eip75B, Mur2B, CG15312, RpS5b, wake, U3-55K,
CG6441, Tsp42Ea, CG17855, CG7900, CG7789, Afti, ec, goe, Act5C, CG14326, Pde8, CG32801, wmd, Alh, LanB2, l(3)82Fd-RQ, CG11563, TfAP-2, G9a, Br140, Sxl, RhoGAP93B, emb, CG32043-RC, Rubicon,
eEF2, Hsepi, BCAS2, CG2701, Fgop2, Glut4EF, MFS3, CG13800-RA, skpB-RA, yps, gh06087, Rtnl1-RD, vas, CG3164, sdt-RB, CG43293, CG17337-RA, CG8834, CG1620, alphaTub67C, fz2, CG3651, CG31231, RpL4, Hexo2,
NaPi-III, CG3163, CG3526, eIF4A, l(2)k09913, CG14292-RA, CG42833, CG8320, Nt5b, eEF1alpha1, Smyd4-4, Dsp1, CG13086, Cln7, CG18528, CG10863, IntS14, Diedel, Tdrd3, CG31999, DCTN2-p50, CG12010, CG10512-RA, CG8043, l(1)G0004,
CG31637, mib1, CG33017-RB, eIF3k, GstD3, CG2924, Dr, CG14688-RB, Bcat, RpL26, Hmt4-20, Imp, CG13192, ph-d-RB, CG8026, CG34252-RA, CG8613, TER94, sw, BcDNA.GH02712, Dhc36C, CG9798, pyd, Sos, Fkbp59,
unc-13-RB, Desat1, Abd-B, woc-RB, cora, Slc45-1, CG32782-RC, Gycalpha99B, Nedd4, CngA, beat-Ia-RA, CG32071, Orc2, CG14667, CG32625, CG10353, peb, roq, CG34045, mt:ND1, CG14570, Jarid2, CG11771, Ten-m, Nipped-B,
jb, CG44245, CG15879, Spps, CG5704, CG13012-RB, Tdg, koko-RF, Mnt, CG13012, Dhc16F, jim, cnn, Sar1, a10, tmod, CG34199, CG11700, SNF4Agamma, Alh-RI, SsRbeta, Glycogenin-RB, EcR, Noa36, CG11180,
lectin-22C, Trf4-2, CG8661, tsh, nebu, CG2059, yuri, CalpC, CG1416, CG13085, c11.1, Pp1-Y1, l(2)k09022, CG6236, Jheh3, Cerk, CG9328, Plp, CG15930, Rnf11, CG13151, PIG-Q, CG11030, Naglu, Vm26Ac,
kcc, tkv-RA, frj, CG10151, esc, Hnf4, kuz, unc, Pus1, CG17816, CG13531, CG30289, pan, Msp300, CG17681, RhoGAP100F, Smg5, Sfxn1-3, Gdap2, CG9933, modSP, Prosbeta5, Osi4, Ziz, Cnep1r1,
Tim17a1, ebd1, Tbca, CG6333, Zmynd10, tau, ci, Uros1, CG5214, ps-RK, bol, tun, Dhit, 0670, TRAM, CG5023, ATPCL, M6, Seipin, CG41099, T48, Tektin-C, CG7029, ctp, c12.1,
CG6231, hbs, Glyp, CHES-1-like-RB, Pdcd4, RpL23, CG32373, ecd, disco-r, CG5535, toc, CG12239, CG4806, U2af50, Sfmbt, CkIalpha, Crk, CG8249, CCT5, gd, CG18766, CG6293, SPoCk-RC, PIG-U, Tao,
twr, CG15445, Hexim, CG11352-RD, Pka-C3, casp, Sema5c, CG13087-RA, Megf8, CG11093-RA, Ocrl, Atxn7, hth, pdgy, anon-WO0140519.217, Clic, CLIP-190, lmgA, Oscillin, SelG, Gtp-bp, Sulf1, CG40451-RA, Gclm, trbd,
step, Klc, beta-Man, CG16936-RA, CG17691-RE, Cct5-RB, CG14036-RA, CG3420, CG3919, endos, Hsp70Aa, ND-AGGG, Pdp, fliI, Dnah3, Duba, Su(var)2-HP2, ea, Alp12, CG31626, mav, Hat1, edl, fs(2)ltoPP43-RB, GstS1,
wb, CG2017, CG12772-RA, Rab9D, Kots, Ubi-p5E, Ald1, CG9727, RfC38, NTPase, Nt5c, mRpL1, Tsp42Ee, Sec61alpha, CG44286, mino, Jra, B4, zpg, CG8810, RhoU, CYLD, HipHop, CG8314, CG42531-RA,
Ibf2, CG5390, CG15717, vtd, fs(1)N, CG12177, CG17734, tweek, CG31998-RA, ArgRS-m, dmrt93B, Hr39, kdn, Atox1, Drice, Synd, CG6470, Tsp26A, Gnf1, Lar, CG5715, geko, CG3918, MYPT-75D, CG13806,
nej, CG6254, ogre, CG15356-RA, CG31705, CG42500, Amun, CG30115-RE, Tpst, Fatp3, CG42258, apolpp, Spn42Dc, CG14990, east, CG14795, gbb, tkv, Map205, ClC-b, Cndp2, SkpB, apt-RB, RpS3A, Naxe,
CG12698, CG33205-RH, Xrp1, ImpE3, p130CAS, CG5913, CG30015, galectin, Treh, CG33932, CG10702, CG10864, sta, CG30492-RE, CG14229, RpL37-1, Usp12-46, CG4829, grnd, l(2)not2, CG17691-RA, Karybeta3, pnt, Karl-RB, CG34252,
blot
